microRNA set: type B gastrin/cholecystokinin receptor binding (GO:0031741)
Species: Homo sapiens
Database: miEAA, GO Annotations indirect mature

microRNAs (3):
hsa-miR-148a-3p, hsa-miR-148b-3p, hsa-miR-152-3p
